Organism: Bos taurus
Source: Gene Ontology annotations
Aspect: biological process
Evidence codes: IEA electronic annotation

Genes annotated directly (1):
- ATP1A2 (ATPase Na+/K+ transporting subunit alpha 2): involved in, IEA

Further genes annotated to more specific terms (42):
LOC783879, PLN, ZC3H12A, CAV3, DSP, C5H12orf57, KBTBD13, CTNNA3, FKBP1B, DSC2, BMP10, GRK2, SLC8A3, TNNI3, JUP, KCNQ1, P2RX4, GJA5, STRIT1, ADRB2, HCN4, ATP2A1, ADRA1B, SCN5A, SCN4A,
AKAP9, RYR2, ADRA1A, ANK2, SCN10A, KCNJ2, CALM2, SLC9A1, MYH7, RNF207, FKBP1A, TRPM4, NPPA, LOC112445968, SMAD7, ATP1B1, ACTN3

GO term: regulation of striated muscle contraction
Any process that modulates the frequency, rate or extent of striated muscle contraction.
Identifier: GO:0006942
Parent terms: is a regulation of muscle contraction
Regulates: regulates striated muscle contraction
Child terms with annotated genes: regulation of skeletal muscle contraction (10); negative regulation of striated muscle contraction (2); positive regulation of striated muscle contraction (3); regulation of cardiac muscle contraction (33)
